# SB-742865

Organism: Homo sapiens
Source: Probes & Drugs

Targets (4):
- AAK1 (AP2 associated kinase 1): biochemical pActivity 5.92
- CDK10 (cyclin dependent kinase 10): inhibitor; biochemical pActivity 6.97
- GRK2 (G protein-coupled receptor kinase 2): inhibitor; biochemical pActivity 5.74
- PRKAA2 (protein kinase AMP-activated catalytic subunit alpha 2): inhibitor; biochemical pActivity 5.84
